Organism: Drosophila melanogaster
Source: Gene Ontology annotations
Aspect: biological process
Evidence codes: IMP mutant phenotype

Genes annotated directly (1):
- Mvl (Malvolio): involved in, IMP PMID:9390942

Further genes annotated to more specific terms (42):
- Fer1HCH (Ferritin 1 heavy chain homologue)
- Zip99C (Zinc/iron regulated transporter-related protein 99C)
- foi (fear-of-intimacy)
- CG13078 (uncharacterized protein)
- Zip88E (Zinc/iron regulated transporter-related protein 88E)
- CG7627 (uncharacterized protein)
- ZnT35C (Zinc transporter 35C)
- CG13077 (uncharacterized protein)
- CG42542 (uncharacterized protein)
- ABCB7 (ATP binding cassette subfamily B member 7)
- ATP7 (ATP7)
- CG5157 (uncharacterized protein)
- Mco4 (Multicopper oxidase 4)
- dve (defective proventriculus)
- Trpm (Transient receptor potential cation channel, subfamily M)
- Catsup (Catecholamines up)
- Zip102B (Zinc/iron regulated transporter-related protein 102B)
- Tsf3 (Transferrin 3)
- Ctr1B (Copper transporter 1B)
- Hmt-1 (Heavy metal tolerance factor 1)
- Zip89B (Zinc/iron regulated transporter-related protein 89B)
- ZnT41F (Zinc transporter 41F)
- Zip48C (Zinc/iron regulated transporter-related protein 48C)
- SPoCk (Secretory Pathway Calcium atpase)
- ZnT33D (Zinc transporter 33D)
- Tsf1 (Transferrin 1)
- ZnT49B (Zinc transporter 49B)
- Ctr1C (Copper transporter 1C)
- mfrn (mitoferrin)
- Ctr1A (Copper transporter 1A)
- HisT (Histamine transporter)
- Fer3HCH (Ferritin 3 heavy chain homologue)
- ZnT63C (Zinc transporter 63C)
- Psn (Presenilin)
- Zip71B (Zinc/iron regulated transporter-related protein 71B)
- Zip42C.2 (Zinc/iron regulated transporter-related protein 42C.2)
- ZnT77C (Zinc transporter 77C)
- Tsf2 (Transferrin 2)
- ZnT86D (Zinc transporter 86D)
- Fer2LCH (Ferritin 2 light chain homologue)
- Zip42C.1 (Zinc/iron regulated transporter-related protein 42C.1)
- Mrp5 (Multidrug resistance protein 5)

GO term: transition metal ion transport
The directed movement of transition metal ions into, out of or within a cell, or between cells, by means of some agent such as a transporter or pore. A transition metal is an element whose atom has an incomplete d-subshell of extranuclear electrons, or which gives rise to a cation or cations with an incomplete d-subshell. Transition metals often have more than one valency state. Biologically relevant transition metals include vanadium, manganese, iron, copper, cobalt, nickel, molybdenum and silver.
Identifier: GO:0000041
Synonyms: transition metal transport
Parent terms: is a metal ion transport
Child terms with annotated genes: copper ion transport (7); iron ion transport (18); manganese ion transport (3); zinc ion transport (18)
